# ELF3 (E74 like ETS transcription factor 3)

Organism: Homo sapiens
Source: ChEA3 tissue library, colon
Content: genes co-expressed with the factor in samples of this tissue

Co-expressed genes (300):
EPS8L3, TRPM4, SACK1E, PPP1R1B, BICDL2, LLGL2, CLDN4, IHH, SLC39A5, CLDN3, CAPN5, TJP3, PRKAB1, KLC4, ESRP2, ARHGEF10L, PLEKHA6, HDHD3, RAPGEFL1, ABR, RFLNA, CDX1, CC2D1A, ATP2C2, SLC44A4,
CEBPA, SEMA4G, AMN, INAVA, AIFM3, EPHA10, ERN2, BDH1, CLDN7, USH1C, CDC50B, PLEKHG6, OSBPL7, STAP2, PRR15, TMEM184A, CES3, GRTP1, MPST, MAPK13, TST, PGAP3, CAMSAP3, BAIAP2L2, WNK4,
MTMR11, ADCY6, HNF4A, FXYD3, FCSK, PTK6, HSD11B2, VILL, LGALS4, TTC38, PROM2, ACADS, GPT, SLC67A1, IL17RE, MINK1, COXFA4L3, CRACR2B, MISP, FOXA3, RAB25, GBA2, ASL, ST14, SHROOM1,
KLF4, VSIG2, B3GNT3, ESRRA, DQX1, PIGZ, VDR, NHSL3, HADH, AOC1, EPHX2, HNF1B, TPRN, CGN, PLEKHJ1, D2HGDH, ABCC3, IMPA2, NR1I2, ANO9, TMC4, ABO, VIPR1, PPP1R14D, MAMDC4,
ACADVL, RASSF7, GUCY2C, TMEM54, CACFD1, EPS8L2, B4GALNT3, PLXNB1, MMP15, ZNF703, SPIRE2, NRARP, SMPD3, TSPAN15, NOXA1, PLEKHH1, SH3RF2, ENTPD6, FHIP1B, DUSP8, SPINT2, ABHD17C, DAB2IP, SPATA2, LDHD,
SUCLG2, MYH14, LGALS9C, TMPRSS2, YBX2, AKAP1, ACSS2, PRR5L, MYO7B, MLXIP, KCNQ1, GATA6, ARSD, LRATD1, GSDMB, MVP, ARHGEF16, PHYKPL, CDC42EP5, SCNN1A, IRF6, CKMT1A, MIGA2, TPCN1, SERINC2,
ECHDC2, CDHR1, ARHGAP44, TMEM45B, ARHGAP27, RORC, LGALS9B, PFKL, PPP1R16A, PRSS8, ZBTB7B, EXOC3L4, DGAT1, CYP4F12, CKMT1B, HOOK2, EFNA1, SLC22A23, ENGASE, ETHE1, MST1R, FUT3, PLEKHA7, GPRC5C, NGEF,
CA12, HNF1A, MGLL, ZFYVE27, NHERF4, NADSYN1, AGR3, MAPK3, CLDN23, SPINT1, MICALL2, PLA2G4F, PIK3C2B, SLC6A7, PGCKA1, ERBB2, PHETA1, GIPC1, CNNM4, PTPRH, KCNK5, SLC44A3, VIL1, MGAT4B, SRI,
TRABD2A, ERBB3, ISX, ANKRD9, TTC22, GOLM1, GMDS, C1orf21, CMBL, INF2, C6orf136, CLRN3, CLCN2, C2orf72, VAV3, TFCP2L1, INPP5J, TP53I3, ECH1, MIR1199, GALNT12, MMP28, MYO15B, ACAD10, DNM2,
GALM, KIF13B, DTX4, MAST2, CHP2, NBL1, NEK3, STARD10, DGKQ, SOWAHB, SRC, GORASP1, TOX3, GSTK1, CWH43, SH2B1, HACL2, MOGAT2, DLG3, CHMP4B, ARRDC1, WWP2, UNC13B, PADI2, FAM234A,
HEPH, URAD, ARHGEF5, CARD10, ADH1C, GAK, ALS2CL, DECR1, CANT1, SLC35D2, MUC13, KLF5, SGK2, FUT6, EPN3, TRIM15, ALAD, SDC1, MAN2C1, IGSF9, LGALS9, CASP7, PWWP2B, TMEM125, GPA33,
RBM47, EXD3, SULT1A1, COX5A, ILDR1, SLC37A1, DNPEP, TMEM141, MCRIP2, WNK2, TTC39A, RNF186, EYA2, FAM3D, VWA5A, LRRC31, ARSL, ANO7, FZD5, DTX2, DOK4, GRAMD4, ANXA11, APOBR, TOB1
